Organism: Homo sapiens
Source: ChEA3 tissue library, muscle
Content: genes co-expressed with the factor in samples of this tissue

Co-expressed genes (300):
CFAP97D1, MS4A10, HAMP, RP11-586D19.1, SVOP, MOGAT3, DDX25, AP005901.1, NANOG, CRX, DNAH9, VWA5B1, CYP4F8, NEK5, CHRNB4, VSIG1, MORN3, MYCBPAP, CYP3A43, ZNF665, RP5-1000K24.2, AP006285.1, AP006285.2, MRPS17P1, TMPRSS11BNL,
OTOA, ZNF716, LRRC74B, CNR2, DISP2, TSLIG3C, KCNG4, CCR4, ANKRD30B, LYPD5, AGBL4, SLC28A2, LINC02898, CCDC198, SYCP1, RP5-1063M23.3, NLRP12, TLR10, TSPAN10, ACKR2, OR7E94P, LY9, CTC-281F24.3, LPAL2, IZUMO1,
KLK10, AGXT, STMND1, STRC, KLRK1, DNAAF1, FAM227A, ACOXL, ZNF430, HERC2P5, ZNF675, RP11-2I17.1, AICDA, LCN15, WDR17, RP11-153I24.5, AC073333.1, HERC2P8, NPFFR1, CIBAR1P2, TBC1D30, SEC14L6, SDR42E1, PCDHA9, ZBTB8B,
CREG2, ZNF713, RP11-402K9.1, FAAP24, HERC2P4, PDCD6IPP2, LLNLF-187D8.1, RHBG, HTN3, TTC6, HTRA4, CFAP221, ZNF492, NWD1, GSDMA, ZNF826P, SCART1, CCDC150, CEACAM8, PRR19, ANKS4B, RP11-526A4.1, SPN, IL12RB1, HSD17B13,
AMD1P4, AC111200.2, EYS, RP11-570L14.1, AC017081.1, AC017081.3, XKR9, PPP5D1P, UGT1A1, FAM186A, OR10C1, CYP1A2, SCLY, MEIOC, RP11-47I22.4, RASSF6, ANKRD62, CA5A, KIR3DX1, SHC4, LRRC57, SPC25, SPP2, ESCO2, AC073065.3,
EPPIN, SPIRE2, ZNF347, GLIPR1L2, SLC6A20, COX6B2, PRSS27, ZNF506, UGT2B15, ZNF101, CCDC158, DRAXIN, TERB1, BCL2L15, NMUR1, CRYBB2P1, SLC6A11, RP11-286N22.8, FAM221A, TMEM52B, C2orf81, RP11-192H23.4, AC156455.2, RP11-153M7.3, ZNF382,
GNRHR2, BCAS4, SPIB, ACBD7, AL136097.1, SACK1F, C2orf92, GSG1, SH2D3A, CYP27C1, XKR5, ONECUT3, CCDC144CP, RP11-307A17.2, ZNF486, DNASE1L3, PLPP2, ZNF429, GFOD2, ZNF724, LCTL, ABCB9, ADAM3A, FUT2, PABIR3,
TTC22, RPS6P20, CASP16P, HES2, WHAMMP3, CTB-134H23.3, BORCS8, CTCFL, POTEI, CTD-2521M24.4, ATG10, DNAH7, ZKSCAN3, ZNF681, CAPS, RP11-804M7.1, NME7, GPR26, UNC79, C4orf36, SLC35E3, ZBTB8A, GYG2P1, ZNF788P, SLC22A20P,
KCNV1, SFXN2, PTPN7, PMCHL1, NIBAN3, SANBR, MCF2L2, ZNF483, TCAF2, ZNF765, ADGRF1, SLC9A4, TVP23A, FCRL2, SLC4A5, SLFN12L, CCDC38, RP11-382D8.5, GPALPP1, RILPL2, HELB, ZNF674, PIGL, DIRAS2, KIAA2012,
ZNF200, SLC4A8, ANKRD30BP2, TRAPPC2, SPATA31C1, HSD17B2, TAS2R4, HMGB1P39, GALR1, CCDC27, ZNF225, GINS3, AP002962.1, RP11-10O17.1, AC012454.4, CLCN2, ADGRE4P, CDKL5, LDHAL6CP, XRCC2, IZUMO2, TMEM78, SCIN, HCAR1, RP11-749H20.3,
COL28A1, ZNF440, IDO2, RP11-849H4.2, H2BC26, FAM74A4, ZNF100, TDRD12, CTRC, PAAF1, CRTAM, ZNF493, PCDHA4, SPATA6L, TCTN1, GRHL1, RP1-217P22.2, KIF6, BRDT, ZNF829, SAG, KCNMB1, SLC27A5, ZNF208, AF111168.1,
CATSPERB, IFNA6, METTL2B, CHRNA7, SSTR2, ZNF26, KLRD1, MTND2P39, OLA1P3, NLRP8, PLA2G2D, ZNF490, ARHGAP42P4, HTN1, TOGARAM2, POU2AF1, PARP15, EFCAB6, ZNF670-ZNF695, AL023875.1, RP11-583F2.1, OR7D2, MAP3K15, PIPSL, PRAM1

Transcription factor: ZNF726 (zinc finger protein 726)
